Pathway: prostaglandin I2 signaling pathway
Species: Rattus norvegicus
Database: Rat Genome Database Pathway Ontology annotations
Description: Prostaglandin I2 signaling exerts potent vasodilator and anti-thrombic effects. Its actions oppose those of thromboxane A2, the other prostanoid important for the cardiovascular system homeostasis.
Identifier: PW:0001531
Synonyms: prostacyclin signaling pathway
Parent terms: is a prostaglandin signaling pathway
Evidence codes: ISO sequence orthology

Genes annotated directly: ISO from SMPDB (8):
Gnb1, Adcy2, Ptgir, Myl3, Prkacb, Gnas, Gng12, Mylk
